# conjunctivitis

Organism: Caenorhabditis elegans
Source: Alliance of Genome Resources disease annotations
Evidence codes: IEA electronic annotation

A conjunctival disease characterized by an inflammation of the conjunctiva, the outermost layer of the eye and the inner surface of the eyelids.

Associated genes (1):
- zmp-5 (Peptidase metallopeptidase domain-containing protein): implicated via orthology, IEA based on Mmp2 (Rno)

Further genes annotated to more specific terms (6):
- lmp-2 (Lysosome-associated membrane glycoprotein 5)
- cnp-2 (Calcineurin-interacting protein 2)
- Y46B2A.3 (Fibrinogen C-terminal domain-containing protein)
- C03H5.4 (Phospholipase A2)
- src-2 (Tyrosine protein-kinase src-2)
- lmp-1 (LAMP family protein lmp-1)

Identifier: DOID:6195
Synonyms: conjunctivitides
Parent terms: is a conjunctival disease
Child terms with annotated genes: chronic conjunctivitis (6)
